cell projection
Homo sapiens, Harmonizome dataset COMPARTMENTS Curated Protein Localization Evidence Scores

A prolongation or process extending from a cell, e.g. a flagellum or axon. (Gene Ontology, GO_0042995)

Set type: cellular component
Association: protein-cellular component associations by integrating evidence from manual literature curation
Measurement: association by literature curation

Genes (1473):
ITGA3, ITGAV, CPEB3, DLGAP2, PTPN13, DAG1, FHOD1, MAP1S, PPT1, ANKS1B, SHANK1, ABI2, ABI3, ABI1, TESC, MTM1, SPATA13, CPLX2, ACTN2, ACTN1, ACTN4, EZR, ABLIM1, ABLIM3, POC1A,
POC1B, IFT43, MARK4, WDR19, USP9X, AIF1, GCHFR, RAB27A, TRIM9, DCX, NLGN4X, B9D2, SCRIB, NRCAM, BASP1, GRIA4, SCNN1A, EPHA5, EPHA2, ARL3, ARL6, ARL13B, ITGB1, ITGB3, AHI1,
ANTXR1, PTPN23, MAPT, TTC21B, PCM1, LRRK2, DST, GRIN3A, TEKT1, TEKT2, SOD1, SYNPO, ALMS1, NEDD9, TMEM138, ODF2, APBB1, DIAPH1, PARD3, B9D1, ITSN1, MEFV, ARL2BP, SLC32A1, TBC1D10C,
TBC1D10A, TMEM67, SLC7A9, TPGS1, NOX1, KIF7, CLRN1, PALM, S100A11, SYNE1, SYNE2, RPGRIP1L, DNAH17, GRIN1, SWAP70, APP, APC, CLIC4, CLIC1, VIL1, ASAP3, OCRL, ARHGAP24, PKD2, PRKACA,
SPTBN5, BAIAP2, CABP1, CCSAP, BMX, SIGMAR1, NHERF1, UNC119B, B4GALT1, RAB39B, CBLIF, ATXN10, KANK1, DYNLT4, TBCC, MME, TULP3, TULP1, ARHGEF2, AOC3, RAB8B, RAB8A, PPEF2, AQP1, NHS,
FER, PLEKHH2, IFT38, CIB1, EVC, SVIL, CD302, FRMPD4, KIF18A, RAB28, INPP5E, INPP5J, INPP5K, HEPACAM, TSC1, RIGI, DNAH1, DNAH7, DNAH5, DNAH8, DNAH9, GNB1, RP1, RP2, CLN3,
DTNBP1, SH3YL1, MYOZ1, IFT52, ARL4C, MKS1, NEFM, NEFL, NEFH, OTX2, CLASP2, ACADM, ACAD9, RASGRF1, NCS1, GRM7, CEP41, FAM161A, DGKZ, DNAH2, SSH1, DNAH11, SNTG1, MYLK, DNAH3,
PCARE, IFT122, GAP43, ATP1A3, RSPH1, ITGB1BP1, RAC2, RAC3, RAC1, MYO1C, MYO1A, PTGS2, TTC8, DBN1, ZFYVE27, RHO, PTK6, RAB3IP, PARD6A, WWC1, ACTR3, S100A6, RPGR, CCDC39, TTLL6,
MCC, FERMT1, PKN2, OXCT2, CUBN, RAB25, TMEM216, SH3RF1, SLC3A1, FSCN1, MACIR, GNAT1, GNAT2, SDF4, SLC39A6, CEP19, CORO1A, WASF2, CC2D2A, OFD1, SNAP25, SNX5, MACF1, DNALI1, CDC42,
CFAP20, CACNA1A, CACNA1C, NME1-NME2, GHRL, ALS2, RIPOR2, SKOR1, NME1, NME2, TIAM2, PDZD7, NHERF4, UMOD, NF2, KPTN, DDN, PKD1L1, DPEP1, RAB10, RAB13, IFT74, SNX9, HOMER2, PPP1R9B,
CABP4, PLCG1, LRRTM1, SEMA6A, INPPL1, DNER, ADGRE2, CCDC88A, SLC26A6, HTT, MYO3A, SLC6A3, FMNL1, SPOCK1, MYO7A, BCAR1, NPHP3, ENPP7, DNM2, ODAD1, IFT140, AKAP4, ANGPT1, TAOK2, TAS2R30,
PTEN, DNAI1, DNAI2, PTPRM, IFIT5, WDR35, RAB15, LCA5, GHSR, PDE9A, BBS9, BBS1, BBS2, BBS4, BBS7, NPHP1, NPHP4, ARF6, CLIP1, PAK1, GRB7, TMEM237, WASHC1, TEK, SCYL3,
CDK6, PLEKHA1, SCIMP, SNCA, PODXL, CAPRIN1, FAP, MYOC, MYO6, MTSS1, S100P, S100B, GLI3, C2CD5, KIAA0586, MTMR14, PPP1CA, ARPC3, PLEK2, PALLD, MPDZ, SRGAP3, SRGAP2, PTK2B, CNTN4,
TBC1D7, AMOT, PKHD1, KCND2, NCDN, MAGI1, RAB35, ODAD2, VASP, RPS3, ATCAY, RSPH4A, TBC1D30, PKD2L1, STX1A, DPP4, STMN2, DNAAF1, RTTN, MYH9, PIP5K1C, PIP5K1B, PIP5K1A, SEPTIN12, PARVB,
KIF13B, ROPN1B, MYO5A, CEP162, PDE4A, CD2AP, OPA1, ITGA5, CPEB4, PHACTR4, NR1D1, BBOF1, STRC, SLC17A3, IFT88, DRC1, IFT56, ANKS1A, ATP7A, ADCY5, ADCY2, OPN1MW, CYFIP1, GPR142, SRCIN1,
NAPEPLD, ADGRL1, SIPA1L1, RAPGEF2, LOXHD1, RILPL1, RILPL2, SLC38A7, TMEM185A, PDPN, CRHBP, SI, ROCK1, DNAAF11, DOCK7, EPHA8, EPHA4, TH, SPEF1, AVIL, CHRNA4, CHRNA3, TRAPPC4, RELN, CXADR,
CALB1, PCDH15, MYADM, RAB5A, SHISA9, KIF3A, APBB2, MAGEE1, SARM1, STRCP1, CDH13, PINK1, F2RL1, RACK1, GRK1, TCTN2, TCTN1, HDAC6, CTNNA2, RGS14, DMD, EFHC1, BIN1, RINL, ATP6V0A4,
APOD, APOE, TTBK2, NEK8, EVC2, ERMN, KPNA5, KPNA1, ARFGEF2, DMTN, ZNF385A, TWF2, PICK1, ARPC4, ITLN1, GPER1, ARHGEF6, CIMAP3, PLXND1, IGHMBP2, FGF13, VCAM1, LAMP5, LIMK1, PIK3R4,
PDGFA, SLC34A1, SLC34A2, TMPRSS15, DLG4, GRIK3, SLC22A5, PXN, THY1, OPN1SW, OPN1LW, IFT57, KIF1B, CACNG8, TSSK1B, TOPORS, SORD, RHOA, NRSN1, CTTN, DHRS3, DZIP1, STRN, PROM2, SGCE,
IQCB1, TSPEAR, CDK5R1, EPHB2, ANG, SPAG6, TENM2, TENM4, DSCAM, GABARAP, ABCA4, CPLANE2, DPYSL3, SYNDIG1, UTRN, MYO1B, MYO10, DBNL, ERC2, ATG16L1, RNF6, KIF27, PDZK1, PLK2, SMO,
TTLL8, DAB2IP, EVL, DZIP1L, TPM1, TOR1A, ATF4, GUCY2D, GUCY2F, INA, EPS8, CA4, ROBO2, ESPN, ARPIN, ARHGEF15, RBM3, TGFB2, VAMP7, CORO1B, SIRT2, GRIA1, SLC30A3, SH3BGRL3, NSMF,
STAU1, MSN, CEP20, OPN1MW2, PEX19, CACNG5, IFT172, ATG14, CABS1, NF1, MICALL2, AMBRA1, AKT2, HYAL2, CNTNAP2, CEP290, PDLIM5, RAB17, WHRN, PGAM4, EPS8L1, EPS8L2, CROCC, NCMAP, ENPEP,
CLU, SCN2A, SLC26A3, SLC26A4, BNIP3, ARHGEF7, RP1L1, NETO1, FGD5, FGD4, FGD6, FGD1, FGD3, FGD2, MERTK, SEPTIN7, SEPTIN2, MPST, PLEK, PDE6B, PDE6A, PDE6G, ARAP3, DNM3, PLEKHG5,
TPRN, SPAG16, ATP6V1B1, GUCA1A, GUCA1C, GUCA1B, SLC22A12, USH1C, FRMD7, GRXCR1, AAK1, GPR161, PTPRO, MAP1LC3B, DYNC2I2, APC2, PANX1, PIK3C3, MAK, ARF4, DRC4, CATSPERD, TMEM231, RNF40, TMEM17,
PRSS12, SACS, FARP1, CDK5, PRKCG, PI4K2A, ADGRG1, SLC9A3, CCK, WDPCP, CABYR, ARFIP2, PACSIN1, SPA17, PDPK1, SOAT2, PROM1, CCDC40, IQGAP1, CARMIL1, STRN3, GPM6A, MAGI2, ZPR1, RPS6,
RPL28, ATG7, ATG5, NEURL1, CNIH3, CNIH2, SEMA4C, CAPN2, FKBP4, ROPN1L, COA8, STAT1, PDE4C, NFIB, GNGT1, CPEB1, PRKAR2B, PTPN12, CAMKK2, SH3KBP1, SLC17A6, IFT81, SYT1, SYP, DRC7,
MAP1B, EPB41L3, ADAM15, SHANK3, SHANK2, SAMSN1, RSPH9, SAMD4A, GABBR1, ARHGAP44, ADCY6, KCNA2, KCNA1, CYFIP2, IFT70A, IFT70B, PDXP, IFT46, ACTR3B, SLC25A31, LY6G6D, CDH23, SCN1B, DAW1, TP63,
FERMT2, FERMT3, NRP1, NLGN1, GDPD5, SLC17A8, SLC4A7, LRP4, ANKMY2, FAM168B, FZD10, MRI1, GRIN3B, LIN7A, LIN7C, LIN7B, CDK20, VTI1A, TEKT3, TEKT5, TEKT4, KCNN2, RASGRP2, HCK, APBB1IP,
DRD2, WDR1, IRGM, CYS1, AFAP1L1, HNRNPK, RPS6KB1, CNTNAP1, URI1, RAB22A, DYNC2LI1, LAYN, CEP250, KLHL2, AMIGO1, DNAH14, DNAH10, DNAH12, STON2, TTLL11, PSD, ATAT1, PKD1, GNA12, GNA13,
LLGL1, SPTBN4, SPTBN1, NEK3, HTR2B, P2RX7, DOC2A, GRIA3, CSPG4, MACO1, RUFY3, ATXN1L, TWF1, FZD1, FZD2, FZD3, FZD4, FZD5, FZD6, FZD7, FZD8, FZD9, LPXN, NRBP1, PAFAH1B1,
NGDN, ATL1, CDC42SE2, NOS1, LCP1, SNTN, BIN2, THEM4, INVS, GABRG2, MKKS, GRIK1, GRIK2, GRIK4, GRIK5, CASK, ANXA1, USH2A, GRIP1, IFT54, KLHL20, PSEN2, PSEN1, PSTPIP1, HAX1,
GHRH, AXIN2, AXIN1, RHOU, GRM5, GRM6, GRM1, ELMOD3, TLN1, CNTN2, EXOC8, ANK3, EPHB3, SH3GL1, GOPC, ARHGEF26, ABCA7, SCN8A, MPP1, MINK1, IFT80, NRXN1, RAPH1, SLC39A14, GRIN2B,
GRIN2C, GRIN2A, GRIN2D, CDK16, GNAS, GPRIN1, COQ6, MUC20, ACTR2, HYDIN, STX3, LGI3, KLHL24, CRIPT, TTLL5, TTLL4, TTLL7, TTLL9, GNAT3, PCDH8, CTTNBP2, ANKS6, SNPH, BSN, CA9,
TRPV4, TRPV1, SLC9C1, CAD, LYNX1, VAMP1, VAMP3, VAMP2, CORO1C, SNAP23, SNAP29, SSTR3, LDLRAP1, CTNNB1, GRIA2, DOCK4, ASB14, RAB3A, ARHGAP32, UNC13A, AIF1L, IFT25, ATP8A2, SPRY4, GRXCR2,
UNC13B, DYNC2I1, WFS1, TIRAP, DIXDC1, COBL, UHMK1, ARHGEF4, NDRG2, TAS2R4, P2RY1, IL1RAPL1, LRFN3, ACHE, DNAAF19, PTPRJ, IFT27, IFT20, IFT22, BBS5, ARF1, SH3PXD2B, SH3PXD2A, CATSPER1, CATSPER2,
CATSPER3, MTMR2, HAP1, KCNAB2, BBS10, BBS12, MC1R, DVL1, CLSTN1, CCR2, CEP131, WIPF1, SEPTIN11, SPAG4, ARPC2, ARPC5, ITPR3, TRIP10, DNAL4, PACSIN2, BEST2, CDKL5, STRN4, KCND1, NGEF,
SYNPR, ENKUR, GRID1, GRID2, TBC1D32, STMN4, STMN3, KCNQ2, KCNQ3, LDB3, SPRY2, TBC1D24, NFASC, MCHR1, ARC, GIPC1, MEGF10, ITGA8, ITGA1, ITGA2, ITGA6, ABAT, PTCH1, CALM2, CALM3,
CALM1, LPAR1, SLC18A2, SLC17A7, ADRA2C, SYT4, SYT5, FKBP15, CNGB1, IGSF9B, EPB41L5, PCNT, PACRG, BOC, CNR2, ADAM10, NDEL1, PCSK2, CDC37, ADCY4, ADCY3, ADCY9, ADCY10, RIN1, POU4F1,
RASA1, GDI1, KLHL14, KLHL17, NOTCH2, WDR11, KCTD10, MOB2, PFN2, DCXR, CYTH3, PAM, DCC, FMR1, RGS7, RGS2, FAT1, SOS1, NCOA1, SCN1A, CTSH, CTSV, GLUL, LYN, MYO15A,
RPGRIP1, KLC2, KLC3, HNMT, NRP2, TXN2, LRRC4, PLD2, TNFRSF12A, AQP11, EPHA7, RRM1, NECTIN1, DCTN2, SLC4A8, IGSF9, FGR, SPEF2, PEX5L, LRP2, LRP8, STIM1, MAP2, MYCBP2, CHRNA7,
PRPH, FBXO45, SNCG, SNCB, SIAH2, P2RX1, P2RX3, P2RX2, P2RX4, P2RX6, DENND1A, SHARPIN, CNGB3, FADD, KISS1, FOS, MAPK3, MAPK1, NEDD1, DAB1, CRHR1, DRD4, DRD5, DRD3, CIMAP1A,
ODF1, ODF4, KIF3B, ATP6V1E1, TNFRSF21, DDI2, PFKM, PGK2, BECN1, MBP, NPHS1, ARG1, SCN11A, EEA1, SLC6A11, SLC6A14, TAC1, OAZ3, INHA, FSCB, CAMK2D, KLHL41, RARA, AMOTL1, CDHR1,
CNKSR2, QDPR, PDE2A, CXCR4, ARR3, KNCN, AQP5, ADORA1, GRK4, KLHL1, ULK1, SV2A, FLNA, MAP3K12, CTNNA1, CTNNA3, SYN1, PREX1, RGS10, RGS11, RGS19, MYO3B, CCN3, CLIC5, KCNK1,
RAP1A, LRRC4B, PALMD, AURKA, CAV1, TTYH1, HTR2A, KCNC3, SUFU, PLA2G4F, CHRFAM7A, CYBB, CYBA, ZWINT, PDGFRA, BAG3, RAP1GAP2, CANX, AMFR, SLC27A4, AK2, AK1, DISC1, LPAR3, CDH8,
CDH2, AHCY, TIMP2, JPH4, DLG3, DLG2, ROM1, SHTN1, ACTB, STARD10, CHRM3, CHRM1, CTNND1, PURA, FSTL3, GSK3B, KCNJ11, KCNJ10, KCNJ14, CLCA1, ITPKA, PKM, CHAT, LAMP1, TRPM6,
TRPM7, SLC8A3, KIRREL1, NCAM2, MAPK8IP1, MAPK8IP3, DLG1, ATP6V0D1, ARRB2, ARRB1, SLC34A3, NCKAP1, PIAS3, CAPZB, ADAM21, ANXA2, BRAF, NTNG2, CAMK2N1, DNAH6, GNB3, UCHL1, STOML3, EPS15, KIF17,
IGF2BP1, KIF1A, SNX18, ICAM2, NRG1, IRX3, NPC1L1, OPHN1, MYRIP, PPP5C, PSD2, MAF1, CYGB, TSC2, GRM4, GRM2, GRM3, TPH1, TPH2, PVALB, CYP17A1, FLACC1, TLN2, CAMK1G, NUMA1,
RHEB, EXOC7, EXOC4, ANK1, ANK2, MYO9B, EPHB1, SLC10A2, CYBRD1, GAD2, CHRNA10, ADCYAP1, RNF38, MYL7, CHRNB3, MAP2K1, MAP2K4, LDHC, CACYBP, LUZP6, ASS1, SPN, ATP1A2, SPHK1, BEGAIN,
DPYSL5, DPYSL2, CPLX1, TUBG1, NPTX1, TSHZ3, MYO1D, NMU, NMB, PTGS1, AVP, CYRIB, IL6ST, OXT, PTK2, UBE2I, TPX2, S100A4, S100A1, DYNC2H1, PLK3, CX3CR1, ATP8B1, MTHFR, DTNA,
ACVRL1, CHL1, CBY1, CRP, CRH, CIT, KCNIP4, KCNIP3, KCNIP1, SPP1, ACTL7A, ALCAM, GNAO1, FSCN2, PCDH9, GPI, OXTR, KATNA1, IRS1, CA2, TRPV2, MNS1, BRINP3, FMN2, MYD88,
BRS3, TGFB1, SLC23A1, FBXO2, WASF1, WASF3, YWHAZ, ORAI2, FABP7, GABRA5, GABRA2, EIF5A, RAF1, UCN3, PML, DICER1, AP3D1, GFAP, DLD, ARHGAP31, CACNA1B, CACNA1F, BGLAP, PQBP1, HIF1A,
KCNJ2, CRMP1, MTTP, NME5, NME7, GSTM3, OPRD1, SCARB1, NCF1C, SLIRP, DYNC1H1, CASP8, AKT1, NCF1, KCNB1, CNTNAP4, GABBR2, PDLIM7, TNK2, ZDHHC5, RTN4, BACE1, PLXDC1, FOXA1, NAXE,
SYDE1, TSGA10, CRB1, NRTN, HOMER1, HOMER3, PPP1R9A, CAMP, KATNB1, TXNDC8, TXNDC2, HTR5A, ADA, SEZ6, SLC46A1, ROBO1, ROBO3, NPM1, CLTRN, AJUBA, CDH1, NETO2, SLC5A1, SLC5A6, UCN,
SLC6A2, SLC6A1, SLC6A4, MAPRE1, ENAH, SEPTIN5, SEPTIN4, SEPTIN6, HTR6, ATP6V1A, SLC6A19, SLC6A18, LDHA, CFL1, FOLR1, HRH3, MCF2L, KNDC1, NTRK1, NTRK2, AKAP3, AKAP9, CETN3, CETN2, CETN1,
SPAG17, ATP6V1B2, PIP5KL1, ANGPT2, TANC1, FFAR2, NDUFS7, CLTB, CPNE6, CPNE5, FEZ1, ATP6AP2, ACOT7, PTPRK, KCNC4, STAR, RAB11A, RAB11B, CLDN5, RDX, PRKN, TNFRSF1B, TNFRSF1A, FOSL1, WASL,
VIM, CCNG1, GAPDHS, PIK3CA, MAX, MAG, GAS7, SCN10A, FYN, CALCA, ARHGAP4, ARHGAP1, CATSPER4, CATSPERG, HSP90AB1, SUMO1, MIB1, HCN1, HCN4, ACP3, SNAP47, PRKCA, PRKCZ, PHLPP2, ILK,
TLR2, UBXN1, L1CAM, MYH10, MYH14, SSNA1, SLC9A6, PLCB4, CFTR, LZTS1, SCN7A, SEMA3A, SLC12A5, SLC11A2, NPFF, GABARAPL1, GSN, ATP2B2, PTPRN2, GLIPR1L1, GLI2, GLI1, C2CD3, TACR3, TACR1,
SH2B2, PTCHD3, PPM1A, PPP1CB, PPP1CC, ITPR1, IGF1R, ASIC2, CNGA1, CNGA3, FAM107A, IQGAP2, BMPR2, KIFAP3, CST3, NDN, FRMD4B, DYSF, LAMA2, HTR3A, LMTK1, KCND3, BDKRB1, SAG, CATSPERB,
KIF5B, IFNGR1, SLC1A4, SLC1A2, SLC1A3, SLC2A2, IQUB, PDC, ADD1, GOT1, CNP, RCVRN, CADM2, CADM1, SYNGAP1, VPS16, PARVA, PSPH, PTH1R, DDC, BMPR1A, ALDOC, TMOD2
